PMC2710138 F2
Homo sapiens, Enrichr library PFOCR Pathways 2023

Study: PMC2710138
Set type: genes read from a pathway figure of a published paper
Resource: https://pfocr.wikipathways.org/

Genes (9):
- BAD (BCL2 associated agonist of cell death)
- CDC42 (cell division cycle 42)
- MDM2 (MDM2 proto-oncogene)
- PDK1 (pyruvate dehydrogenase kinase 1)
- PTEN (phosphatase and tensin homolog)
- RAC1 (Rac family small GTPase 1)
- RHEB (Ras homolog, mTORC1 binding)
- TSC1 (TSC complex subunit 1)
- TSC2 (TSC complex subunit 2)
